# regulation of innate immune response (GO:0045088)

Organism: Caenorhabditis elegans
Source: WormEnrichr library GO Biological Process AutoRIF
Set type: genes linked to the term through PubMed papers that mention both

Genes (116):
daf-2 cebp-2 rpn-10 spp-9 abu-15 octr-1 clec-151 rga-2 ceh-18 rnst-2 sepa-1 hal-3 gst-4 C23G10.1 atf-4 nhr-25 dod-24 dkf-1 spp-1 xbp-1 adh-1 tsn-1 gst-8 ifb-2 skn-1
crn-7 nlp-20 col-178 hif-1 gcs-1 eif-3.J rab-7 ins-18 clec-60 mpk-1 pdr-1 duox-2 atfs-1 pbs-3 lin-14 lgg-1 unc-104 let-363 unc-30 din-1 unc-55 nhr-86 rps-3A daf-12 rrf-1
gst-10 oig-1 ced-9 abf-2 kin-18 rab-5 npr-12 clec-34 clec-71 pha-4 set-16 atp-2 rpn-9 tcer-1 mrpl-36 cebp-1 crn-6 drh-3 hsp-4 rpn-6.1 sta-2 hsp-6 ced-10 xrn-2 abu-14
set-1 npr-1 rpn-7 rha-2 nhr-80 ets-4 sdz-24 gcy-33 ilys-3 pmk-1 set-2 gcy-35 ins-11 alg-1 zip-2 sek-1 C54G4.4 wee-1.3 clec-29 mdt-15 rde-3 tir-1 lys-7 elt-2 nsy-1
rpt-6 nlp-29 T22D1.2 ins-1 pdi-2 egl-3 clec-46 cnc-2 nipi-3 T12G3.6 pbs-6 par-5 daf-16 hlh-30 epg-7 daf-18
